GO term: structural constituent of nuclear pore
Species: Danio rerio
Database: Gene Ontology annotations
Description: The action of a molecule that contributes to the structural integrity of the nuclear pore complex, a protein-lined channel in the nuclear envelope that allows the transfer of macromolecules.
Identifier: GO:0017056
Synonyms: nucleocytoplasmic transporter activity
Parent terms: is a structural molecule activity
Aspect: molecular function
Evidence codes: IBA biological aspect of ancestor; IEA electronic annotation; ISS sequence or structural similarity

Genes annotated directly (3):
- nup62l (nucleoporin 62 like): enables, IEA
- nup88 (nucleoporin 88): enables, IEA
- nup93 (nucleoporin 93): enables, IEA; ISS; IBA

Genes annotated directly: enables, IBA (7):
nup85 nup54 pom121 nup205 tpra tprb nup153

Genes annotated directly: enables, IEA; IBA (6):
nup35, nup98, nup58, nup107, nup188, nup133
